Set: osteoblastic
Species: Homo sapiens
Database: Harmonizome dataset GeneRIF Biological Term Annotations
Set type: biological term
Association: gene-biological term associations from literature-supported statements describing functions of genes
Measurement: association by literature curation

Genes (134):
CALCA, PDGFRB, NFKB1, CFTR, TWIST1, DKK1, IL6, VEGFA, GLUL, ADAMTS1, ROR2, SMAD1, TP63, CD44, ACP5, ESR2, CTLA4, SDC2, KLK3, FLT1, CADM1, NOTCH2, ATRAID, ZBTB16, ADORA2B,
CLIC1, LPAR5, IGFBP3, AR, SPP1, GH1, IBSP, IFNG, PDLIM7, PTH, RUNX2, HDAC3, CDK1, TNFRSF11B, CDH2, P2RX7, EDN1, KDR, MMP13, GNA11, ADIPOQ, LRP5, IL1B, GSK3B, SATB2,
ITGB1, NFATC1, BIRC5, APLN, PRKACA, SP7, THNSL2, ADIPOR1, CST3, PTHLH, HDLC3, SERPINF1, FGF1, SIRT1, NR1I2, AKT1, PKD1, FGFR2, TNF, WNT3A, TRIM3, ADM, GSK3A, EIF2AK2, BMP6,
MIR29A, ESRRA, COL1A1, SPARC, FOSB, PHEX, EGFR, BMP2, BMP7, SMAD5, CRYAB, NELL1, TRPV6, LPAR4, VCAM1, IGFBP6, SOST, GPR68, HDAC4, NOTCH1, ACVR1, WNT7B, SMAD7, NR4A2, GJA1,
PTH1R, PROC, EGR1, WNT5A, ADIPOR2, TLR4, GRN, INHBA, IL6ST, MMP1, FGF2, MIR135B, CCDC80, TNFSF11, HLA-G, TLR5, VDR, TNFAIP6, PDGFA, ADORA1, TGFB2, ZBTB32, IGF1, NOTCH4, ESR1,
SMAD9, MAPK3, IGHG1, HIF1A, PLAT, CTSK, PKIG, BMP4, CYP1A1
